Transcription factor: NELFE (negative elongation factor complex member E)
Organism: Homo sapiens
Source: TFLink, small- and large-scale evidence (part 3 of 4)

Targets, continued:
MSRB1, MSRB2, MSRB3, MST1, MST1R, MSTO1, MSX1, MSX2, MT1F, MT1X, MT2A, MTA1, MTA2, MTA3, MTAP, MTARC1, MTARC2, MTBP, MTCH1, MTCH2, MTCL1, MTCL2, MTCP1, MTDH, MTERF1,
MTERF2, MTERF3, MTERF4, MTF1, MTF2, MTFMT, MTFP1, MTFR1, MTFR1L, MTFR2, MTG1, MTG2, MTHFD1, MTHFD1L, MTHFD2, MTHFD2L, MTHFR, MTHFS, MTHFSD, MTIF2, MTIF3, MTLN, MTM1, MTMR1, MTMR10,
MTMR11, MTMR12, MTMR14, MTMR2, MTMR3, MTMR4, MTMR8, MTMR9, MTNAP1, MTO1, MTOR, MTPAP, MTPN, MTR, MTRES1, MTREX, MTRF1, MTRF1L, MTRFR, MTRR, MTSS1, MTSS2, MTTP, MTURN, MTUS1,
MTUS2, MTX1, MTX2, MTX3, MUC1, MUC12, MUC17, MUC20, MUC4, MUC6, MUL1, MUS81, MUTYH, MVB12A, MVB12B, MVD, MVK, MX1, MXD1, MXD3, MXD4, MXI1, MXRA5, MXRA7, MXRA8,
MYADM, MYB, MYBBP1A, MYBL1, MYBL2, MYBPC2, MYBPHL, MYC, MYCBP, MYCBP2, MYCBPAP, MYCL, MYCN, MYD88, MYDGF, MYEF2, MYEOV, MYF5, MYG1, MYH10, MYH14, MYH7B, MYH9, MYL10, MYL11,
MYL12A, MYL12B, MYL2, MYL4, MYL5, MYL6, MYL6B, MYLIP, MYLK, MYNN, MYO10, MYO15A, MYO15B, MYO16, MYO18A, MYO18B, MYO19, MYO1B, MYO1C, MYO1D, MYO1E, MYO1F, MYO1H, MYO5A, MYO5C,
MYO6, MYO9A, MYO9B, MYOF, MYOG, MYOM2, MYOM3, MYORG, MYPOP, MYRF, MYRIP, MYSM1, MYT1, MZB1, MZF1, MZT1, MZT2A, MZT2B, N4BP1, N4BP2, N4BP2L1, N4BP2L2, N4BP3, NAA10, NAA11,
NAA15, NAA16, NAA20, NAA25, NAA30, NAA35, NAA38, NAA40, NAA50, NAA60, NAA80, NAAA, NAALADL1, NAALADL2, NAB1, NAB2, NABP1, NABP2, NACA, NACA2, NACAD, NACC1, NACC2, NADK, NADK2,
NADSYN1, NAE1, NAF1, NAGA, NAGK, NAGLU, NAGPA, NAGS, NAIF1, NALF1, NALF2, NAMPT, NANOS1, NANOS3, NANP, NANS, NAP1L1, NAP1L4, NAPA, NAPB, NAPEPLD, NAPG, NAPRT, NAPSA, NARF,
NARS1, NARS2, NASP, NAT1, NAT10, NAT14, NAT16, NAT9, NATD1, NAV1, NAV2, NAXD, NAXE, NBAS, NBDY, NBEA, NBEAL1, NBEAL2, NBL1, NBN, NBPF1, NBPF11, NBPF12, NBPF14, NBPF15,
NBPF19, NBPF26, NBPF3, NBPF9, NBR1, NCALD, NCAM2, NCAPD2, NCAPD3, NCAPG, NCAPG2, NCAPH, NCAPH2, NCBP1, NCBP2, NCBP2AS2, NCBP3, NCCRP1, NCDN, NCEH1, NCF2, NCF4, NCK1, NCK2, NCKAP1,
NCKAP1L, NCKAP5L, NCKIPSD, NCLN, NCOA1, NCOA2, NCOA3, NCOA4, NCOA5, NCOA6, NCOA7, NCOR1, NCOR2, NCR1, NCR3, NCS1, NCSTN, NDC1, NDC80, NDE1, NDEL1, NDFIP1, NDFIP2, NDN, NDOR1,
NDRG1, NDRG2, NDRG3, NDRG4, NDST1, NDST2, NDUFA10, NDUFA11, NDUFA12, NDUFA13, NDUFA2, NDUFA3, NDUFA5, NDUFA6, NDUFA7, NDUFA8, NDUFA9, NDUFAB1, NDUFAF1, NDUFAF2, NDUFAF3, NDUFAF4, NDUFAF5, NDUFAF6, NDUFAF7,
NDUFAF8, NDUFB1, NDUFB10, NDUFB11, NDUFB2, NDUFB3, NDUFB4, NDUFB5, NDUFB6, NDUFB7, NDUFB8, NDUFB9, NDUFC1, NDUFC2, NDUFC2-KCTD14, NDUFS1, NDUFS2, NDUFS3, NDUFS4, NDUFS5, NDUFS6, NDUFS7, NDUFS8, NDUFV1, NDUFV2,
NDUFV3, NEBL, NECAB2, NECAB3, NECAP1, NECAP2, NECTIN1, NECTIN2, NECTIN3, NECTIN4, NEDD1, NEDD4, NEDD4L, NEDD8, NEDD8-MDP1, NEDD9, NEFH, NEGR1, NEIL1, NEIL2, NEIL3, NEK1, NEK10, NEK11, NEK2,
NEK3, NEK4, NEK5, NEK6, NEK7, NEK8, NEK9, NELFA, NELFB, NELFCD, NELFE, NELL2, NEMF, NEMP1, NEMP2, NENF, NEO1, NES, NET1, NETO2, NEU1, NEU3, NEURL1, NEURL1B, NEURL2,
NEURL4, NEXN, NF1, NF2, NFASC, NFAT5, NFATC1, NFATC2, NFATC2IP, NFATC3, NFATC4, NFE2, NFE2L1, NFE2L2, NFE2L3, NFIA, NFIB, NFIC, NFIL3, NFIX, NFKB1, NFKB2, NFKBIA, NFKBIB, NFKBID,
NFKBIE, NFKBIL1, NFKBIZ, NFRKB, NFS1, NFU1, NFX1, NFXL1, NFYA, NFYB, NFYC, NGDN, NGEF, NGF, NGFR, NGLY1, NGRN, NHEJ1, NHERF1, NHERF2, NHLRC1, NHLRC2, NHLRC3, NHLRC4, NHP2,
NHSL1, NHSL3, NIBAN1, NIBAN2, NIBAN3, NICN1, NICOL1, NIF3L1, NIFK, NIN, NINJ1, NINJ2, NINL, NIP7, NIPA1, NIPA2, NIPAL1, NIPAL3, NIPBL, NIPSNAP1, NIPSNAP2, NIPSNAP3A, NIPSNAP3B, NISCH, NIT1,
NIT2, NKAIN1, NKAIN4, NKAP, NKAPD1, NKAPL, NKD1, NKD2, NKIRAS1, NKIRAS2, NKPD1, NKRF, NKTR, NKX2-1, NKX3-1, NKX3-2, NLE1, NLGN1, NLGN2, NLGN4X, NLK, NLN, NLRC3, NLRC5, NLRP1,
NLRP2, NLRP7, NLRX1, NMB, NMD3, NME1, NME2, NME3, NME4, NME5, NME6, NME7, NME8, NME9, NMNAT1, NMNAT2, NMNAT3, NMRAL1, NMRK1, NMRK2, NMT1, NMT2, NMU, NNMT, NNT,
NOA1, NOAZFP, NOB1, NOC2L, NOC3L, NOC4L, NOCT, NOD1, NOD2, NOG, NOL10, NOL11, NOL12, NOL3, NOL4, NOL4L, NOL6, NOL7, NOL8, NOL9, NOLC1, NOM1, NOMO1, NOMO2, NOMO3,
NONO, NOP10, NOP14, NOP16, NOP2, NOP53, NOP56, NOP58, NOP9, NOPCHAP1, NOS1AP, NOS3, NOSIP, NOSTRIN, NOTCH1, NOTCH2, NOTCH2NLA, NOTCH3, NOTUM, NOX4, NOX5, NOXA1, NOXO1, NPAS1, NPAS3,
NPAT, NPC1, NPC1L1, NPC2, NPDC1, NPEPL1, NPEPPS, NPFFR2, NPHP1, NPHP3, NPHP4, NPHS1, NPIPB2, NPL, NPLOC4, NPM1, NPM3, NPNT, NPPA, NPPB, NPPC, NPR1, NPR3, NPRL2, NPRL3,
NPTN, NPTX1, NPTX2, NPTXR, NPW, NPY1R, NQO1, NQO2, NR0B2, NR1D1, NR1D2, NR1H2, NR1H3, NR2C1, NR2C2, NR2C2AP, NR2E1, NR2F1, NR2F2, NR2F6, NR3C1, NR3C2, NR4A1, NR4A2, NR4A3,
NR6A1, NRARP, NRBF2, NRBP1, NRBP2, NRCAM, NRDC, NRDE2, NREP, NRF1, NRG1, NRG2, NRG4, NRGN, NRIP1, NRIP3, NRL, NRM, NRN1, NRN1L, NRP1, NRP2, NRROS, NRSN1, NRSN2,
NRXN1, NRXN2, NRXN3, NSA2, NSD1, NSD2, NSD3, NSDHL, NSFL1C, NSG2, NSL1, NSMAF, NSMCE1, NSMCE2, NSMCE3, NSMCE4A, NSMF, NSRP1, NSUN2, NSUN3, NSUN4, NSUN5, NSUN6, NSUN7, NT5C,
NT5C1A, NT5C2, NT5C3A, NT5C3B, NT5DC1, NT5DC2, NT5DC3, NT5DC4, NT5M, NTAN1, NTAQ1, NTHL1, NTMT1, NTMT2, NTN4, NTNG2, NTPCR, NTRK1, NUAK2, NUB1, NUBP1, NUBP2, NUBPL, NUCB1, NUCB2,
NUCKS1, NUCLEOLIN, NUDC, NUDCD1, NUDCD2, NUDCD3, NUDT1, NUDT12, NUDT13, NUDT14, NUDT16, NUDT16L1, NUDT17, NUDT18, NUDT19, NUDT2, NUDT21, NUDT22, NUDT3, NUDT4, NUDT4B, NUDT5, NUDT6, NUDT7, NUDT8,
NUDT9, NUF2, NUFIP1, NUFIP2, NUMA1, NUMB, NUMBL, NUP107, NUP133, NUP153, NUP155, NUP160, NUP188, NUP205, NUP210, NUP214, NUP35, NUP37, NUP42, NUP43, NUP50, NUP54, NUP58, NUP62, NUP62CL,
NUP85, NUP88, NUP93, NUP98, NUPR1, NUS1, NUSAP1, NUTF2, NUTM1, NVL, NXF1, NXN, NXNL1, NXNL2, NXPE3, NXPH1, NXPH3, NXPH4, NXT1, NXT2, NYAP1, OAF, OARD1, OAS1, OAS3,
OASL, OAT, OAZ1, OAZ2, OAZ3, OBI1, OBSCN-AS1, OBSL1, OCA2, OCC1, OCEL1, OCIAD1, OCIAD2, OCLN, OCRL, ODAD1, ODAD3, ODAD4, ODC1, ODF2, ODF2L, ODR4, OFD1, OGA, OGDH,
OGFOD1, OGFOD2, OGFOD3, OGFR, OGFRL1, OGG1, OGT, OIP5, OLA1, OLFM1, OLFM2, OLFML2A, OLFML3, OLIG2, OMA1, OMG, ONECUT1, ONECUT2, OOEP, OPA1, OPA3, OPHN1, OPLAH, OPN3, OPRL1,
OPTN, OR4D11, OR51B5, OR6C70, OR8A1, ORAI1, ORAI2, ORAI3, ORC1, ORC2, ORC3, ORC4, ORC5, ORC6, ORMDL1, ORMDL2, ORMDL3, OS9, OSBP, OSBP2, OSBPL10, OSBPL11, OSBPL1A, OSBPL2, OSBPL3,
OSBPL5, OSBPL6, OSBPL7, OSBPL8, OSBPL9, OSCAR, OSCP1, OSER1, OSGEP, OSGEPL1, OSGIN1, OSGIN2, OSMR, OSR2, OST4, OSTC, OSTF1, OSTM1, OTOF, OTUB1, OTUB2, OTUD1, OTUD3, OTUD4, OTUD5,
OTUD6B, OTUD7A, OTUD7B, OTULIN, OTULINL, OTX1, OVCA2, OVOL1, OVOL2, OXA1L, OXCT1, OXLD1, OXNAD1, OXR1, OXSM, OXSR1, P2RX1, P2RX4, P2RX5, P2RX6, P2RX7, P2RY2, P2RY6, P3H1, P3H2,
P3H3, P3H4, P3R3URF, P3R3URF-PIK3R3, P4HA1, P4HA2, P4HA3, P4HB, P4HTM, PA2G4, PAAF1, PAAT, PABIR1, PABIR2, PABIR3, PABPC1, PABPC1L, PABPC4, PABPC4L, PABPN1, PACC1, PACRG, PACRGL, PACS1, PACS2,
PACSIN1, PACSIN2, PACSIN3, PADI2, PADI4, PAEP, PAF1, PAFAH1B1, PAFAH1B2, PAFAH1B3, PAFAH2, PAG1, PAGE1, PAGE5, PAGR1, PAH, PAICS, PAIP1, PAIP2, PAIP2B, PAK1, PAK1IP1, PAK2, PAK4, PAK6,
PALB2, PALLD, PALM, PALM2AKAP2, PALM3, PALMD, PALS1, PALS2, PAM, PAM16, PAN2, PAN3, PANK1, PANK2, PANK3, PANK4, PANX1, PANX2, PAOX, PAPLN, PAPOLA, PAPOLB, PAPOLG, PAPPA, PAPSS1,
PAPSS2, PAQR3, PAQR4, PAQR5, PAQR8, PAQR9, PARD3, PARD3B, PARD6A, PARD6B, PARD6G, PARG, PARK7, PARL, PARN, PARP1, PARP10, PARP11, PARP12, PARP14, PARP16, PARP2, PARP3, PARP4, PARP6,
PARP9, PARPBP, PARS2, PARVB, PARVG, PASD1, PASK, PATJ, PATL1, PATL2, PATZ1, PAWR, PAX2, PAX4, PAX5, PAX6, PAX8, PAX9, PAXBP1, PAXIP1, PAXX, PBDC1, PBK, PBLD, PBRM1,
PBX1, PBX2, PBX3, PBX4, PBXIP1, PC, PCBD1, PCBD2, PCBP1, PCBP2, PCBP3, PCBP4, PCCA, PCCB, PCDH1, PCDH10, PCDH19, PCDH7, PCDH9, PCDHA6, PCDHAC2, PCDHB2, PCDHB3, PCDHGA2, PCDHGA7,
PCDHGB1, PCDHGC3, PCED1A, PCED1B, PCF11, PCGF1, PCGF2, PCGF3, PCGF5, PCGF6, PCID2, PCIF1, PCK2, PCLAF, PCLO, PCM1, PCMT1, PCMTD1, PCMTD2, PCNA, PCNP, PCNT, PCNX1, PCNX2, PCNX3,
PCNX4, PCOLCE, PCOLCE2, PCP4, PCP4L1, PCSK4, PCSK5, PCSK6, PCSK7, PCSK9, PCTP, PCYOX1, PCYOX1L, PCYT1A, PCYT2, PDAP1, PDCD1, PDCD10, PDCD11, PDCD2, PDCD2L, PDCD4, PDCD5, PDCD6, PDCD6IP,
PDCD7, PDCL, PDCL3, PDE11A, PDE12, PDE1B, PDE2A, PDE3A, PDE3B, PDE4A, PDE4B, PDE4C, PDE4D, PDE4DIP, PDE5A, PDE6D, PDE6G, PDE7A, PDE7B, PDE8A, PDE8B, PDE9A, PDF, PDGFA, PDGFB,
PDGFC, PDGFRA, PDGFRB, PDHA1, PDHB, PDHX, PDIA3, PDIA4, PDIA5, PDIA6, PDIK1L, PDK1, PDK2, PDK3, PDK4, PDLIM1, PDLIM2, PDLIM3, PDLIM4, PDLIM5, PDLIM7, PDP1, PDP2, PDPK1, PDPR,
PDRG1, PDS5A, PDS5B, PDSS1, PDSS2, PDXDC1, PDXK, PDXP, PDZD11, PDZD2, PDZD7, PDZD8, PDZD9, PDZRN3, PDZRN4, PEA15, PEAK1, PEAK3, PEAR1, PEBP1, PEBP4, PECR, PEDS1, PEDS1-UBE2V1, PEF1,
PEG10, PEG3, PELI1, PELI2, PELI3, PELO, PELP1, PEMT, PEPD, PER1, PER2, PER3, PERM1, PERP, PES1, PET100, PET117, PEX1, PEX10, PEX11A, PEX11B, PEX11G, PEX12, PEX13, PEX14,
PEX16, PEX19, PEX2, PEX26, PEX3, PEX39, PEX5, PEX6, PEX7, PFAS, PFDN1, PFDN2, PFDN4, PFDN5, PFDN6, PFKFB2, PFKFB3, PFKFB4, PFKL, PFKM, PFKP, PFN1, PFN2, PFN4, PGA5,
PGAM1, PGAM5, PGAP1, PGAP2, PGAP3, PGAP4, PGAP6, PGBD1, PGBD2, PGBD3, PGBD4, PGBD5, PGCKA1, PGD, PGF, PGGHG, PGGT1B, PGK1, PGLS, PGLYRP1, PGLYRP3, PGM1, PGM2, PGM2L1, PGM3,
PGP, PGPEP1, PGPEP1L, PGR, PGRMC1, PGRMC2, PGS1, PHACTR1, PHACTR2, PHACTR3, PHACTR4, PHAF1, PHAX, PHB1, PHB2, PHC1, PHC2, PHC3, PHETA1, PHF1, PHF10, PHF11, PHF12, PHF13, PHF14,
PHF19, PHF2, PHF20, PHF20L1, PHF21A, PHF21B, PHF23, PHF3, PHF5A, PHF6, PHF7, PHF8, PHGDH, PHIP, PHKA1, PHKA2, PHKB, PHKG2, PHLDA1, PHLDA2, PHLDA3, PHLDB1, PHLDB2, PHLDB3, PHLPP1,
PHLPP2, PHOSPHO1, PHOSPHO2, PHPT1, PHRF1, PHTF1, PHTF2, PHYH, PHYHD1, PHYHIP, PHYKPL, PI4K2A, PI4K2B, PI4KA, PI4KB, PIANP, PIAS1, PIAS2, PIAS3, PIAS4, PIBF1, PICALM, PICK1, PIDD1, PIERCE1,
PIERCE2, PIEZO1, PIEZO2, PIF1, PIGA, PIGB, PIGBOS1, PIGC, PIGF, PIGG, PIGH, PIGK, PIGL, PIGM, PIGN, PIGO, PIGP, PIGQ, PIGR, PIGS, PIGT, PIGU, PIGV, PIGW, PIGX,
PIGZ, PIH1D1, PIH1D2, PIK3AP1, PIK3C2A, PIK3C2B, PIK3C3, PIK3CA, PIK3CB, PIK3CD, PIK3IP1, PIK3R1, PIK3R2, PIK3R3, PIK3R4, PIKFYVE, PILRA, PIM1, PIM2, PIM3, PIMREG, PIN1, PIN4, PINK1, PINLYP,
PINX1, PIP4K2A, PIP4K2B, PIP4K2C, PIP4P1, PIP4P2, PIP5K1A, PIP5K1B, PIP5K1C, PIP5KL1, PIPOX, PIR, PISD, PITHD1, PITPNA, PITPNB, PITPNC1, PITPNM1, PITRM1, PITX1, PITX2, PITX3, PIWIL1, PIWIL4, PJA1,
PJA2, PJVK, PKD1, PKD1L2, PKD2, PKD2L2, PKDCC, PKIA, PKIB, PKIG, PKLR, PKM, PKMYT1, PKN1, PKN2, PKN3, PKNOX1, PKNOX2, PKP1, PKP2, PKP3, PKP4, PLA2G12A, PLA2G15, PLA2G1B,
PLA2G3, PLA2G4B, PLA2G4C, PLA2G4F, PLA2G6, PLA2G7, PLA2R1, PLAA, PLAAT1, PLAAT3, PLAC8, PLAG1, PLAGL1, PLAGL2, PLAU, PLAUR, PLBD1, PLBD2, PLCB1, PLCB2, PLCB3, PLCB4, PLCD1, PLCD3, PLCG1,
PLCG2, PLCH1, PLCH2, PLCL1, PLCL2, PLCXD1, PLCXD2, PLD1, PLD2, PLD3, PLD6, PLEC, PLEK2, PLEKHA1, PLEKHA2, PLEKHA3, PLEKHA4, PLEKHA5, PLEKHA6, PLEKHA8, PLEKHB1, PLEKHB2, PLEKHD1, PLEKHF1, PLEKHF2,
PLEKHG2, PLEKHG3, PLEKHG4, PLEKHG4B, PLEKHG5, PLEKHH1, PLEKHH2, PLEKHH3, PLEKHJ1, PLEKHM1, PLEKHM2, PLEKHM3, PLEKHN1, PLEKHO1, PLEKHO2, PLGRKT, PLIN2, PLIN3, PLIN4, PLIN5, PLK1, PLK2, PLK3, PLK4, PLK5,
PLLP, PLOD1, PLOD2, PLOD3, PLP2, PLPBP, PLPP1, PLPP2, PLPP3, PLPP4, PLPP5, PLPP6, PLPP7, PLPPR2, PLPPR3, PLRG1, PLS1, PLS3, PLSCR1, PLSCR2, PLSCR3, PLSCR4, PLTP, PLXDC2, PLXNA1,
PLXNA2, PLXNA3, PLXNB1, PLXNB2, PLXNB3, PLXNC1, PLXND1, PM20D2, PMAIP1, PMEL, PMEPA1, PMF1, PML, PMM1, PMM2, PMP22, PMPCA, PMPCB, PMS1, PMS2, PMVK, PNCK, PNISR, PNKD, PNKP,
PNMA1, PNMA8A, PNMT, PNN, PNO1, PNP, PNPLA2, PNPLA3, PNPLA4, PNPLA6, PNPLA7, PNPLA8, PNPO, PNPT1, PNRC1, PNRC2, POC1A, POC1B, POC5, PODN, PODNL1, PODXL, PODXL2, POF1B, POFUT1,
POFUT2, POFUT3, POFUT4, POGK, POGLUT1, POGLUT2, POGLUT3, POGZ, POLA1, POLA2, POLB, POLD1, POLD2, POLD3, POLD4, POLDIP2, POLDIP3, POLE, POLE2, POLE3, POLE4, POLG, POLG2, POLH, POLI,
POLK, POLL, POLM, POLN, POLQ, POLR1A, POLR1B, POLR1C, POLR1D, POLR1E, POLR1F, POLR1G, POLR1H, POLR2A, POLR2B, POLR2C, POLR2D, POLR2E, POLR2F, POLR2G, POLR2H, POLR2I, POLR2J, POLR2J2, POLR2J3,
POLR2K, POLR2L, POLR2M, POLR3A, POLR3B, POLR3C, POLR3D, POLR3E, POLR3F, POLR3G, POLR3GL, POLR3H, POLR3K, POLRMT, POM121, POM121C, POMGNT1, POMGNT2, POMK, POMP, POMT1, POMT2, POMZP3, PON2, POP1,
POP4, POP5, POP7, POPDC1, POPDC3, POR, PORCN, POT1, POTEF, POU2F1, POU2F2, POU2F3, POU3F1, POU3F2, POU4F1, POU6F1, POU6F2, PPA1, PPA2, PPAN, PPARA, PPARD, PPARG, PPARGC1A, PPARGC1B,
PPAT, PPCDC, PPCS, PPDPF, PPEF1, PPEF2, PPFIA1, PPFIA3, PPFIA4, PPFIBP1, PPFIBP2, PPHLN1, PPIA, PPIB, PPIC, PPID, PPIE, PPIF, PPIG, PPIH, PPIL1, PPIL2, PPIL3, PPIL4, PPIL6,
PPIP5K2, PPL, PPM1A, PPM1B, PPM1D, PPM1E, PPM1F, PPM1G, PPM1H, PPM1J, PPM1K, PPM1L, PPM1M, PPM1N, PPME1, PPOX, PPP1CA, PPP1CB, PPP1CC, PPP1R10, PPP1R11, PPP1R12A, PPP1R12B, PPP1R12C, PPP1R13B,
PPP1R13L, PPP1R14A, PPP1R14B, PPP1R14C, PPP1R15A, PPP1R15B, PPP1R16A, PPP1R16B, PPP1R18, PPP1R1B, PPP1R2, PPP1R21, PPP1R26, PPP1R35, PPP1R37, PPP1R3B, PPP1R3C, PPP1R3D, PPP1R3E, PPP1R3F, PPP1R42, PPP1R7, PPP1R8, PPP1R9A, PPP1R9B,
PPP2CA, PPP2CB, PPP2R1A, PPP2R1B, PPP2R2A, PPP2R2B, PPP2R2C, PPP2R2D, PPP2R3A, PPP2R3B, PPP2R3C, PPP2R5A, PPP2R5B, PPP2R5C, PPP2R5D, PPP2R5E, PPP3CA, PPP3CB, PPP3CC, PPP3R1, PPP4C, PPP4R1, PPP4R2, PPP4R3A, PPP4R3B,
PPP5C, PPP5D1P, PPP6C, PPP6R1, PPP6R2, PPP6R3, PPRC1, PPT1, PPT2, PPTC7, PPWD1, PPY, PQBP1, PRADC1, PRAF2, PRAG1, PRAM1, PRAME, PRAP1, PRC1, PRCC, PRCD, PRCP, PRDM1, PRDM10,
PRDM11, PRDM15, PRDM16, PRDM2, PRDM4, PRDM8, PRDM9, PRDX1, PRDX2, PRDX3, PRDX4, PRDX5, PRDX6, PREB, PRELID1, PRELID2, PRELID3A, PRELID3B, PREP, PREPL, PREX1, PRH1, PRICKLE1, PRICKLE2, PRICKLE3,
PRICKLE4, PRIM1, PRIM2, PRIMA1, PRIMPOL, PRKAA1, PRKAA2, PRKAB1, PRKAB2, PRKACA, PRKACB, PRKAG1, PRKAG2, PRKAR1A, PRKAR1B, PRKAR2A, PRKAR2B, PRKCA, PRKCB, PRKCD, PRKCE, PRKCG, PRKCH, PRKCI, PRKCQ,
PRKCSH, PRKCZ, PRKD2, PRKD3, PRKDC, PRKG2, PRKN, PRKRA, PRKRIP1, PRKX, PRLHR, PRLR, PRMT1, PRMT2, PRMT2IP, PRMT3, PRMT5, PRMT6, PRMT7, PRMT9, PRND, PRNP, PROC, PROCA1, PROCR,
PRODH2, PROK2, PROKR1, PROM2, PRORP, PROS1, PROSER1, PROSER2, PROSER3, PROX1, PRP4K, PRPF18, PRPF19, PRPF3, PRPF31, PRPF38A, PRPF38B, PRPF39, PRPF4, PRPF40A, PRPF40B, PRPF6, PRPF8, PRPS1, PRPS1L1,
PRPS2, PRPSAP1, PRPSAP2, PRR11, PRR12, PRR13, PRR14, PRR14L, PRR15, PRR15L, PRR16, PRR18, PRR23E, PRR25, PRR3, PRR34, PRR36, PRR4, PRR5, PRR5-ARHGAP8, PRR5L, PRR7, PRRC1, PRRC2A, PRRC2B,
PRRC2C, PRRG1, PRRG2, PRRG4, PRRT1, PRRT1B, PRRT2, PRRT3, PRRT4, PRRX2, PRSS12, PRSS16, PRSS21, PRSS22, PRSS23, PRSS27, PRSS41, PRSS45P, PRSS46P, PRSS50, PRSS56, PRSS8, PRTFDC1, PRTG, PRUNE1,
PRUNE2, PRX, PRXL2A, PRXL2B, PRXL2C, PSAP, PSAT1, PSCA, PSD, PSD3, PSD4, PSEN1, PSEN2, PSENEN, PSG2, PSG4, PSIP1, PSKH1, PSMA1, PSMA2, PSMA3, PSMA4, PSMA5, PSMA6, PSMA7,
PSMB1, PSMB10, PSMB3, PSMB4, PSMB5, PSMB6, PSMB7, PSMB8, PSMB9, PSMC1, PSMC2, PSMC3, PSMC3IP, PSMC4, PSMC5, PSMC6, PSMD1, PSMD10, PSMD11, PSMD12, PSMD13, PSMD14, PSMD2, PSMD3, PSMD4,
PSMD5, PSMD6, PSMD7, PSMD8, PSMD9, PSME1, PSME2, PSME3, PSME3IP1, PSME4, PSMF1, PSMG1, PSMG2, PSMG3, PSMG4, PSORS1C1, PSPC1, PSPH, PSPN, PSRC1, PSTK, PSTPIP1, PSTPIP2, PTAFR, PTAR1,
PTBP1, PTBP2, PTBP3, PTCD1, PTCD2, PTCD3, PTCH1, PTCH2, PTDSS1, PTDSS2, PTEN, PTER, PTGDR2, PTGDS, PTGER3, PTGER4, PTGES, PTGES2, PTGES3, PTGES3L, PTGFRN, PTGIR, PTGR1, PTGR2, PTGR3,
PTGS1, PTGS2, PTH1R, PTH2R, PTHLH, PTK2, PTK2B, PTK6, PTK7, PTMA, PTMS, PTOV1, PTP4A1, PTP4A2, PTP4A3, PTPA, PTPDC1, PTPMT1, PTPN1, PTPN11, PTPN12, PTPN13, PTPN14, PTPN18, PTPN2,
PTPN21, PTPN22, PTPN23, PTPN4, PTPN6, PTPN7, PTPN9, PTPRA, PTPRB, PTPRCAP, PTPRE, PTPRF, PTPRG, PTPRH, PTPRJ, PTPRK, PTPRN, PTPRN2, PTPRS, PTPRU, PTRH1, PTRH2, PTRHD1, PTS, PTTG1,
PTTG1IP, PTX4, PUDP, PUF60, PUM1, PUM2, PUM3, PURA, PURB, PURG, PUS1, PUS10, PUS3, PUS7, PUS7L, PUSL1, PVALB, PVALEF, PVR, PWP1, PWP2, PWWP2A, PWWP2B, PWWP3A, PXDN,
PXK, PXMP2, PXMP4, PXN, PXT1, PXYLP1, PYCARD, PYCR1, PYCR2, PYCR3, PYDC1, PYGB, PYGL, PYGM, PYGO1, PYGO2, PYM1, PYROXD1, PYROXD2, PYURF, PYY, QARS1, QDPR, QKI, QNG1,
QPCT, QPCTL, QPRT, QRICH1, QRSL1, QSER1, QSOX1, QSOX2, QTGAL, QTMAN, QTRT1, QTRT2, R3HCC1, R3HCC1L, R3HDM1, R3HDM2, R3HDM4, RAB10, RAB11A, RAB11B, RAB11FIP1, RAB11FIP2, RAB11FIP3, RAB11FIP4, RAB11FIP5,
RAB12, RAB13, RAB14, RAB17, RAB18, RAB1A, RAB1B, RAB20, RAB21, RAB22A, RAB23, RAB24, RAB25, RAB26, RAB27A, RAB27B, RAB28, RAB29, RAB2A, RAB2B, RAB30, RAB31, RAB32, RAB33B, RAB34,
RAB35, RAB39A, RAB39B, RAB3A, RAB3B, RAB3C, RAB3D, RAB3GAP1, RAB3GAP2, RAB3IL1, RAB3IP, RAB40B, RAB40C, RAB43, RAB4A, RAB4B, RAB5A, RAB5B, RAB5C, RAB5IF, RAB6A, RAB6B, RAB6C, RAB7A, RAB8A,
RAB8B, RAB9A, RABAC1, RABEP1, RABEP2, RABEPK, RABGAP1, RABGAP1L, RABGEF1, RABGGTA, RABGGTB, RABIF, RABL2A, RABL2B, RABL3, RABL6, RAC1, RAC2, RAC3, RACGAP1, RACK1, RAD1, RAD17, RAD18, RAD21,
RAD21L1, RAD23A, RAD23B, RAD50, RAD51, RAD51AP1, RAD51AP2, RAD51B, RAD51C, RAD51D, RAD52, RAD54B, RAD54L, RAD9A, RAD9B, RADIL, RADX, RAE1, RAET1G, RAF1, RAG1, RAG2, RAI1, RAI14, RALA,
RALB, RALBP1, RALGAPA1, RALGAPA2, RALGAPB, RALGDS, RALGPS1, RALGPS2, RALY, RAMAC, RAMP2, RAN, RANBP1, RANBP10, RANBP17, RANBP2, RANBP3, RANBP6, RANBP9, RANGAP1, RANGRF, RAP1A, RAP1B, RAP1GAP, RAP1GDS1,
RAP2A, RAP2B, RAP2C, RAPGEF1, RAPGEF2, RAPGEF3, RAPGEF5, RAPGEF6, RAPGEFL1, RAPH1, RAPSN, RARA, RARB, RARG, RARS1, RARS2, RASA1, RASA2, RASA3, RASA4, RASAL1, RASAL2, RASAL3, RASD1, RASD2,
RASEF, RASGEF1A, RASGEF1B, RASGEF1C, RASGRF1, RASGRP1, RASGRP2, RASGRP3, RASGRP4, RASIP1, RASL10B, RASL11A, RASL11B, RASSF1, RASSF10, RASSF3, RASSF4, RASSF5, RASSF7, RASSF8, RAVER1, RAVER2, RAX2, RB1, RB1CC1,
RBAK, RBAK-RBAKDN, RBBP4, RBBP5, RBBP6, RBBP7, RBBP8, RBBP8NL, RBBP9, RBCK1, RBFA, RBFOX2, RBFOX3, RBIS, RBKS, RBL1, RBL2, RBM10, RBM11, RBM12, RBM12B, RBM14, RBM15, RBM15B, RBM17,
RBM18, RBM19, RBM20, RBM22, RBM23, RBM25, RBM26, RBM27, RBM28, RBM3, RBM33, RBM34, RBM38, RBM39, RBM4, RBM41, RBM42, RBM43, RBM45, RBM47, RBM48, RBM4B, RBM5, RBM6, RBM7,
RBM8A, RBMS1, RBMX, RBMX2, RBMXL1, RBP5, RBPJ, RBPJL, RBPMS, RBPMS2, RBSN, RBX1, RC3H1, RC3H2, RCAN1, RCAN3, RCBTB1, RCBTB2, RCC1, RCC1L, RCC2, RCCD1, RCE1, RCHY1, RCL1,
RCN1, RCN2, RCN3, RCOR1, RCOR2, RCOR3, RCSD1, RDH10, RDH11, RDH13, RDH14, RDH16, RDM1, RDX, RECK, RECQL, RECQL4, RECQL5, REDIC1, REEP2, REEP3, REEP4, REEP5, REEP6, REL,
RELA, RELCH, RELL1, RELL2, RELN, RELT, RENBP, REPIN1, REPS1, REPS2, RER1, RERE, RERG, RESF1, REST, RETREG1, RETREG2, RETREG3, RETSAT, REV1, REV3L, REX1BD, REXO1, REXO2, REXO4,
REXO5, RFC1, RFC2, RFC3, RFC4, RFC5, RFESD, RFFL, RFK, RFLNA, RFNG, RFPL3S, RFPL4B, RFT1, RFTN1, RFWD3, RFX1, RFX2, RFX3, RFX5, RFX7, RFXANK, RFXAP, RGCC, RGL1,
RGL2, RGL3, RGMA, RGMB, RGP1, RGPD8, RGS10, RGS12, RGS14, RGS16, RGS19, RGS2, RGS20, RGS3, RGS5, RGS6, RGS9, RGS9BP, RGSL1, RHBDD1, RHBDD2, RHBDD3, RHBDF1, RHBDF2, RHBDL1,
RHBDL2, RHBDL3, RHBG, RHCE, RHEB, RHEBL1, RHNO1, RHOA, RHOB, RHOBTB1, RHOBTB2, RHOBTB3, RHOC, RHOD, RHOF, RHOG, RHOH, RHOQ, RHOT1, RHOT2, RHOU, RHOV, RHPN1, RHPN2, RIBC1,
RIC1, RIC3, RIC8A, RIC8B, RICTOR, RIDA, RIF1, RIGI, RILP, RILPL1, RILPL2, RIMKLB, RIMOC1, RIMS3, RIN1, RIN3, RING1, RINL, RINT1, RIOK1, RIOK2, RIOK3, RIOX1, RIOX2, RIPK1,
RIPK2, RIPK4, RIPOR1, RIPOR3, RIT1, RITA1, RLF, RLIG1, RLIM, RLN3, RMC1, RMDN1, RMDN2, RMDN3, RMI1, RMI2, RMND1, RMND5A, RMND5B, RMP64, RNASE1, RNASE4, RNASE8, RNASEH1, RNASEH2A,
RNASEH2B, RNASEH2C, RNASEK, RNASEK-C17orf49, RNASEL, RNASET2, RND1, RND2, RND3, RNF10, RNF103, RNF11, RNF111, RNF113A, RNF114, RNF115, RNF121, RNF122, RNF123, RNF126, RNF13, RNF130, RNF135, RNF138, RNF139,
RNF14, RNF141, RNF144A, RNF144B, RNF145, RNF146, RNF149, RNF152, RNF157, RNF166, RNF167, RNF168, RNF169, RNF170, RNF181, RNF182, RNF183, RNF185, RNF187, RNF19A, RNF19B, RNF2, RNF20, RNF207, RNF208,
RNF212, RNF213, RNF214, RNF215, RNF216, RNF217, RNF220, RNF223, RNF225, RNF227, RNF24, RNF25, RNF26, RNF31, RNF32, RNF34, RNF38, RNF39, RNF4, RNF40, RNF41, RNF43, RNF44, RNF5, RNF6,
RNF7, RNF8, RNFT1, RNFT2, RNGTT, RNH1, RNLS, RNMT, RNPC3, RNPEP, RNPEPL1, RNPS1, RO60, ROBO1, ROBO2, ROBO3, ROBO4, ROCK1, ROCK2, ROGDI, ROM1, ROMO1, ROPN1L, ROR1, ROR2,
RORA, RP2, RP9, RPA1, RPA2, RPA3, RPAIN, RPAP1, RPAP2, RPAP3, RPE, RPF1, RPF2, RPGR, RPGRIP1, RPGRIP1L, RPH3A, RPH3AL, RPIA, RPL10, RPL10A, RPL10L, RPL11, RPL12, RPL13,
RPL13A, RPL14, RPL15, RPL17, RPL17-C18orf32, RPL18, RPL18A, RPL19, RPL21, RPL22, RPL22L1, RPL23, RPL23A, RPL24, RPL26, RPL26L1, RPL27, RPL27A, RPL28, RPL29, RPL3, RPL30, RPL31, RPL32, RPL34,
RPL35, RPL35A, RPL36, RPL36A, RPL36A-HNRNPH2, RPL36AL, RPL37, RPL37A, RPL38, RPL39, RPL39L, RPL3L, RPL4, RPL41, RPL5, RPL6, RPL7, RPL7A, RPL7L1, RPL8, RPL9, RPLP0, RPLP1, RPLP2, RPN1,
RPN2, RPP14, RPP21, RPP25, RPP25L, RPP30, RPP38, RPP40, RPRD1A, RPRD1B, RPRD2, RPRM, RPRML, RPS10, RPS10-NUDT3, RPS11, RPS12, RPS13, RPS14, RPS15, RPS15A, RPS16, RPS17, RPS18, RPS19,
RPS19BP1, RPS2, RPS20, RPS21, RPS23, RPS24, RPS25, RPS26, RPS27, RPS27A, RPS27L, RPS28, RPS29, RPS3, RPS3A, RPS4X, RPS5, RPS6, RPS6KA1, RPS6KA2, RPS6KA3, RPS6KA4, RPS6KA5, RPS6KB1, RPS6KB2,
RPS6KC1, RPS6KL1, RPS7, RPS8, RPS9, RPSA, RPTOR, RPUSD1, RPUSD2, RPUSD3, RPUSD4, RRAD, RRAGA, RRAGB, RRAGC, RRAGD, RRAS, RRAS2, RRBP1, RREB1, RRM1, RRM2, RRM2B, RRN3, RRP1,
RRP12, RRP15, RRP1B, RRP36, RRP7A, RRP8, RRP9, RRS1, RS1, RSAD1, RSAD2, RSBN1, RSBN1L, RSF1, RSL1D1, RSL24D1, RSPH1, RSPH3, RSPH4A, RSPRY1, RSRC1, RSRC2, RSRP1, RSU1, RTBDN,
RTCA, RTCB, RTEL1, RTEL1-TNFRSF6B, RTF1, RTF2, RTKN, RTKN2, RTL10, RTL5, RTL6, RTL8A, RTL8B, RTL8C, RTN1, RTN2, RTN3, RTN4, RTN4IP1, RTN4R, RTN4RL1, RTN4RL2, RTRAF, RTTN, RUBCN,
RUBCNL, RUFY1, RUFY2, RUFY3, RUFY4, RUMY1, RUMY2, RUMY4, RUNDC1, RUNDC3A, RUNDC3B, RUNX1, RUNX2, RUNX3, RUSC1, RUSC2, RUSF1, RUVBL1, RUVBL2, RWDD1, RWDD2A, RWDD2B, RWDD3, RWDD4, RXFP4,
RXRA, RXRB, RXYLT1, RYBP, RYK, RYR1, S100A1, S100A10, S100A11, S100A13, S100A14, S100A16, S100A2, S100A4, S100A6, S100P, S100PBP, S100Z, S1PR1, S1PR2, S1PR3, S1PR5, SAAL1, SAC3D1, SACK1A,
SACK1B, SACK1D, SACK1G, SACK1H, SACM1L, SACS, SAE1, SAFB, SAFB2, SALL2, SALL3, SALL4, SAMD10, SAMD11, SAMD12, SAMD13, SAMD15, SAMD3, SAMD4A, SAMD4B, SAMD8, SAMHD1, SAMM50, SAMTOR, SANBR,
SAP130, SAP18, SAP30, SAP30BP, SAP30L, SAPCD1, SAPCD2, SAR1A, SAR1B, SARAF, SARDH, SARM1, SARNP, SARS1, SARS2, SART1, SART3, SASH1, SASS6, SAT1, SAT2, SATB2, SAV1, SAXO1, SAXO2,
SAXO4, SAXO5, SAXO6, SAYSD1, SBDS, SBF1, SBF2, SBK1, SBK2, SBNO1, SBNO2, SC5D, SCAF1, SCAF11, SCAF4, SCAF8, SCAI, SCAMP1, SCAMP2, SCAMP3, SCAMP4, SCAMP5, SCAND1, SCAND3, SCAP,
SCAPER, SCARA5, SCARB1, SCARB2, SCD, SCD5, SCFD1, SCFD2, SCG3, SCG5, SCIN, SCLT1, SCLY, SCMH1, SCML1, SCML2, SCN1B, SCN3B, SCN4A, SCN4B, SCN8A, SCN9A, SCNM1, SCNN1A, SCNN1B,
SCNN1D, SCNN1G, SCO1, SCO2, SCOC, SCP2, SCPEP1, SCRIB, SCRN2, SCRN3, SCRT1, SCTR, SCUBE3, SCYL1, SCYL2, SCYL3, SDAD1, SDC1, SDC2, SDC3, SDC4, SDCBP, SDCBP2, SDCCAG8, SDE2,
SDF2, SDF2L1, SDF4, SDHA, SDHAF1, SDHAF2, SDHAF3, SDHAF4, SDHB, SDHC, SDHD, SDK1, SDK2, SDR16C5, SDR39U1, SDR42E1, SDSL, SEC11A, SEC11C, SEC13, SEC14L1, SEC14L2, SEC14L4, SEC14L5, SEC16A,
SEC22A, SEC22B, SEC22C, SEC23A, SEC23B, SEC23IP, SEC24A, SEC24B, SEC24C, SEC24D, SEC31A, SEC61A1, SEC61A2, SEC61B, SEC61G, SEC62, SEC63, SECISBP2, SECISBP2L, SECTM1, SEH1L, SEL1L, SEL1L2, SEL1L3, SELENBP1,
SELENOF, SELENOH, SELENOI, SELENOK, SELENON, SELENOO, SELENOP, SELENOS, SELENOT, SELENOV, SELENOW, SELPLG, SEM1, SEMA3B, SEMA3C, SEMA3F, SEMA3G, SEMA4A, SEMA4B, SEMA4C, SEMA4D, SEMA4F, SEMA4G, SEMA6A, SEMA6C,
SEMA7A, SENP1, SENP2, SENP3, SENP5, SENP6, SENP7, SENP8, SEPHS1, SEPSECS, SEPTIN1, SEPTIN10, SEPTIN11, SEPTIN12, SEPTIN2, SEPTIN3, SEPTIN5, SEPTIN7, SEPTIN8, SEPTIN9, SERAC1, SERBP1, SERF2, SERGEF, SERHL2,
SERINC1, SERINC2, SERINC3, SERINC4, SERINC5, SERP1, SERPINB1, SERPINB5, SERPINB6, SERPINB8, SERPINB9, SERPINF1, SERPING1, SERPINH1, SERPINI1, SERTAD1, SERTAD2, SERTAD3, SERTAD4, SESN1, SESN2, SESN3, SESTD1, SET, SETBP1,
SETD1A, SETD1B, SETD2, SETD3, SETD4, SETD5, SETD6, SETD7, SETD9, SETDB1, SETDB2, SETMAR, SETX, SEZ6, SEZ6L2, SF1, SF3A1, SF3A2, SF3A3, SF3B1, SF3B2, SF3B3, SF3B4, SF3B5, SF3B6,
SFI1, SFMBT1, SFMBT2, SFN, SFPQ, SFR1, SFSWAP, SFT2D1, SFT2D2, SFT2D3, SFTA2, SFTPA1, SFTPB, SFTPD, SFXN1, SFXN2, SFXN3, SFXN4, SFXN5, SGCA, SGCB, SGCE, SGF29, SGK1, SGK3,
SGMS1, SGMS2, SGO1, SGO2, SGPL1, SGPP1, SGSH, SGSM1, SGSM2, SGSM3, SGTA, SGTB, SH2B1, SH2B2, SH2B3, SH2D2A, SH2D3A, SH2D3C, SH2D4A, SH2D6, SH2D7, SH3BGR, SH3BGRL, SH3BGRL2, SH3BGRL3,
SH3BP1, SH3BP2, SH3BP4, SH3BP5, SH3BP5L, SH3D19, SH3GL1, SH3GL3, SH3GLB1, SH3GLB2, SH3KBP1, SH3PXD2B, SH3RF1, SH3RF2, SH3TC1, SH3TC2, SH3YL1, SHANK1, SHANK2, SHARPIN, SHB, SHBG, SHC1, SHC2, SHC4,
SHCBP1, SHF, SHFL, SHISA2, SHISA4, SHISA5, SHISA8, SHISA9, SHKBP1, SHLD1, SHLD2, SHLD3, SHMT1, SHMT2, SHOC1, SHOC2, SHOX, SHOX2, SHPK, SHPRH, SHQ1, SHROOM1, SHROOM3, SHTN1, SIAE,
SIAH1, SIAH2, SIDT1, SIDT2, SIGIRR, SIGLEC10, SIGLEC12, SIGLEC6, SIGLECL1, SIGMAR1, SIK2, SIK3, SIKE1, SIL1, SIM2, SIMC1, SIN3A, SIN3B, SINHCAF, SIPA1, SIPA1L1, SIPA1L3, SIRAL1, SIRAL2, SIRPA,
SIRT1, SIRT2, SIRT3, SIRT4, SIRT5, SIRT6, SIRT7, SIVA1, SIX1, SIX2, SIX4, SIX5, SKA1, SKA2, SKA3, SKAP2, SKI, SKIC2, SKIC3, SKIC8, SKIDA1, SKIL, SKOR1, SKP1, SKP2,
SLA, SLAIN1, SLAIN2, SLBP, SLC10A3, SLC10A4, SLC10A6, SLC10A7, SLC11A2, SLC12A2, SLC12A4, SLC12A5, SLC12A6, SLC12A7, SLC12A8, SLC12A9, SLC13A3, SLC15A1, SLC15A2, SLC15A3, SLC15A4, SLC16A1, SLC16A10, SLC16A13, SLC16A3,
SLC16A5, SLC16A6, SLC16A7, SLC16A9, SLC17A5, SLC17A7, SLC17A8, SLC18B1, SLC19A1, SLC19A2, SLC1A1, SLC1A3, SLC1A4, SLC1A5, SLC1A7, SLC20A1, SLC20A2, SLC22A11, SLC22A12, SLC22A15, SLC22A17, SLC22A23, SLC22A31, SLC22A4, SLC22A5
